# Migraine With Aura

Organism: Homo sapiens
Source: Enrichr library GeDiPNet 2023
Set type: genes associated with a disease
Resource: http://gedipnet.bicnirrh.res.in/

Genes (13):
- ADARB2 (adenosine deaminase RNA specific B2 (inactive))
- ATP1A2 (ATPase Na+/K+ transporting subunit alpha 2)
- CACNA1A (calcium voltage-gated channel subunit alpha1 A)
- CSNK1D (casein kinase 1 delta)
- EDNRA (endothelin receptor type A)
- ESR1 (estrogen receptor 1)
- IGHMBP2 (immunoglobulin mu DNA binding protein 2)
- NEDD4L (NEDD4 like E3 ubiquitin protein ligase)
- SCN1A (sodium voltage-gated channel alpha subunit 1)
- SLC25A42 (solute carrier family 25 member 42)
- TNF (tumor necrosis factor)
- TRPM8 (transient receptor potential cation channel subfamily M member 8)
- VSTM4 (V-set and transmembrane domain containing 4)
